# multicentric carpo-tarsal osteolysis with or without nephropathy

Organism: Homo sapiens
Source: GenCC gene-disease validity submissions

Genes (1):
- MAFB (MAF bZIP transcription factor B): moderate (autosomal dominant, Ambry Genetics); strong (autosomal dominant, Labcorp Genetics (formerly Invitae)) PMID:10444328 PMID:22387013; supportive (autosomal dominant, Orphanet) PMID:22387013; definitive (autosomal dominant, G2P) PMID:22387013; 1 more

Identifier: MONDO:0008152
